# TG(18:1(9Z)/18:3(6Z,9Z,12Z)/20:2n6)

Organism: Homo sapiens
Source: Harmonizome dataset HMDB Metabolites of Enzymes
Set type: metabolite
Association: protein-metabolite associations by manual literature curation
Measurement: association by literature curation

Genes (34):
APOA1, APOA4, APOA5, APOB, APOC3, APOE, CD36, CEL, CES1, CETP, CPT1A, CPT1B, CPT2, DGAT1, DGAT2, LIPA, LIPC, LIPE, LIPF, LIPG, LPL, MGLL, MOGAT1, MOGAT2, MOGAT3,
MTTP, P4HB, PLB1, PNLIP, PNLIPRP1, PNLIPRP2, PNPLA3, PNPLA4, SLC27A1

Link: http://www.hmdb.ca/metabolites/HMDB50028
